# syndactyly type 3

Organism: Homo sapiens
Source: Rat Genome Database disease ontology annotations
Evidence codes: EXP inferred from experiment; IAGP association of genotype and phenotype

A syndactyly characterized by complete and bilateral syndactyly between the 4th and 5th fingers that has material basis in heterozygous mutation in the GJA1 gene on chromosome 6q22.31.

Genes annotated directly (1):
- GJA1 (gap junction protein alpha 1): EXP from CTD; IAGP from ClinVar; IAGP from OMIM; 6 more

Identifier: DOID:0111817
Synonyms: familial syndactyly type 3; Ring and little finger syndactyly; ringand little finger syndactyly; SDTY3; syndactyly of fingers 4 and 5; Syndactyly of fingers four and five
Parent terms: is a autosomal dominant disease; is a syndactyly
